ULK2 (unc-51 like autophagy activating kinase 2)
Homo sapiens, KEA3, PhosphoSitePlus 2021 library

Content: substrates from PhosphoSitePlus

Substrates (6):
- PIK3C3 (phosphatidylinositol 3-kinase catalytic subunit type 3)
- RPTOR (regulatory associated protein of MTOR complex 1)
- BECN1 (beclin 1)
- DENND3 (DENN domain containing 3)
- STING1 (stimulator of interferon response cGAMP interactor 1)
- SEC16A (SEC16 homolog A, endoplasmic reticulum export factor)
